Gene list: ventricle
Species: Homo sapiens
Database: Harmonizome dataset GeneRIF Biological Term Annotations
Set type: biological term
Association: gene-biological term associations from literature-supported statements describing functions of genes
Measurement: association by literature curation

Genes (39):
- ACE (angiotensin I converting enzyme)
- AGT (angiotensinogen)
- AGTR1 (angiotensin II receptor type 1)
- APOE (apolipoprotein E)
- BMPR2 (bone morphogenetic protein receptor type 2)
- BRAF (B-Raf proto-oncogene, serine/threonine kinase)
- BSG (basigin (Ok blood group))
- CCL2 (C-C motif chemokine ligand 2)
- CDH2 (cadherin 2)
- CFC1 (cryptic, EGF-CFC family member 1)
- CLU (clusterin)
- CS (citrate synthase)
- DES (desmin)
- DSCAM (DS cell adhesion molecule)
- EDN1 (endothelin 1)
- FGFR1 (fibroblast growth factor receptor 1)
- GJA1 (gap junction protein alpha 1)
- GPR50 (G protein-coupled receptor 50)
- HAND2 (heart and neural crest derivatives expressed 2)
- HMOX1 (heme oxygenase 1)
- HSPB1 (heat shock protein family B (small) member 1)
- HTR4 (5-hydroxytryptamine receptor 4)
- ILK (integrin linked kinase)
- KCNJ11 (potassium inwardly rectifying channel subfamily J member 11)
- KIAA1549 (KIAA1549)
- KISS1 (KiSS-1 metastasis suppressor)
- LIFR (LIF receptor subunit alpha)
- LMNA (lamin A/C)
- MMP2 (matrix metallopeptidase 2)
- MMP9 (matrix metallopeptidase 9)
- MOSPD3 (motile sperm domain containing 3)
- NPPA (natriuretic peptide A)
- NPPB (natriuretic peptide B)
- PITX2 (paired like homeodomain 2)
- TFPI (tissue factor pathway inhibitor)
- THPO (thrombopoietin)
- TNFRSF11B (TNF receptor superfamily member 11b)
- TTR (transthyretin)
- ZFPM2 (zinc finger protein, FOG family member 2)
